Organism: Mus musculus
Source: Enrichr library MGI Mammalian Phenotype Level 4 2024
Set type: genes associated with a phenotype
Resource: http://www.informatics.jax.org/

Genes (16):
Mn1 Mmp14 Zmpste24 Tnfsf11 Runx2 Antxr1 Nfix Fgf18 Amer1 Fgfr3 Lmna Phex Atr Socs7 Frem1 Lmx1b

Set: Abnormal Cranial Suture Morphology MP:0002835
